microRNA set: regulation of protein serine/threonine kinase activity
Species: Mus musculus
Database: miEAA, miRPathDB GO Biological process mature

microRNAs (2):
mmu-miR-142a-5p mmu-miR-33-5p
